apical dendrite
Homo sapiens, Harmonizome dataset COMPARTMENTS Curated Protein Localization Evidence Scores

A dendrite that emerges near the apical pole of a neuron. In bipolar neurons, apical dendrites are located on the opposite side of the soma from the axon. (Gene Ontology, GO_0097440)

Set type: cellular component
Association: protein-cellular component associations by integrating evidence from manual literature curation
Measurement: association by literature curation

Genes (7):
CPEB3, NSMF, CLU, NEURL1, PTK2B, FLNA, SEZ6
